nuclear proteasome complex
Mus musculus, Gene Ontology annotations

A proteasome found in the nucleus of a cell.

Identifier: GO:0031595
Parent terms: is a proteasome complex; is a nuclear protein-containing complex; part of nuclear lumen
Aspect: cellular component
Evidence codes: IEA electronic annotation; ISO sequence orthology; ISS sequence or structural similarity

Genes annotated directly (2):
- Ubqln4 (ubiquilin 4): colocalizes with, ISS; IEA; ISO
- Psmc5 (protease (prosome, macropain) 26S subunit, ATPase 5): part of, ISO; IEA
